# 5'-nucleotidase activity

Organism: Saccharomyces cerevisiae S288C
Source: Gene Ontology annotations
Aspect: molecular function
Evidence codes: IBA biological aspect of ancestor; IDA direct assay; IEA electronic annotation; ISS sequence or structural similarity; RCA reviewed computational analysis

Catalysis of the reaction: a nucleoside 5'-phosphate + H2O = a nucleoside + phosphate.

Genes annotated directly (5):
- ISN1 (IMP 5'-nucleotidase): enables, IDA PMID:12735798; IEA; IBA; RCA (part of purine-containing compound salvage; occurs in cytosol; has input water; has input IMP(2-); has output inosine)
- SMN1 (Smn1p): enables, IEA; ISS (part of NAD+ catabolic process; occurs in extracellular region) PMID:35123996
- YBR242W (5'-deoxynucleotidase): enables, IDA PMID:29752939
- YGK1 (5'-deoxynucleotidase): enables, IDA PMID:29752939
- YKL033W-A (haloacid dehalogenase superfamily protein): enables, IDA (has input 5'-xanthylic acid) PMID:26071590

Identifier: GO:0008253
Synonyms: 5' nucleotidase activity
Parent terms: is a nucleotidase activity
Child terms with annotated genes: 5'-deoxynucleotidase activity (2)
